Organism: Mus musculus
Source: Gene Ontology annotations
Aspect: biological process
Evidence codes: IBA biological aspect of ancestor; IDA direct assay; IEA electronic annotation; IMP mutant phenotype; ISO sequence orthology; ISS sequence or structural similarity

Genes annotated directly (9):
- Abcc1 (ATP-binding cassette, sub-family C member 1): acts upstream of or within, IMP (has input corticosterone) PMID:27535620; ISS (has input corticosterone) PMID:27535620
- Apoa1 (apolipoprotein A-I): acts upstream of or within, IMP PMID:8647961
- Cbr1 (carbonyl reductase 1): involved in, IDA PMID:28878267; ISO
- Cbr1b (carbonyl reductase 1B): involved in, ISO
- Hsd11b2 (hydroxysteroid 11-beta dehydrogenase 2): involved in, IBA; ISO; IEA
- Mecp2 (methyl CpG binding protein 2): acts upstream of or within, IMP PMID:17108082
- Nr3c1 (nuclear receptor subfamily 3, group C, member 1): acts upstream of or within, IMP PMID:10509797
- Serpina6 (serine (or cysteine) peptidase inhibitor, clade A, member 6): acts upstream of or within, IMP PMID:16980625
- Star (steroidogenic acute regulatory protein): acts upstream of or within, IMP (occurs in steroid hormone secreting cell; occurs in testis) PMID:9326645; IMP (occurs in steroid hormone secreting cell; occurs in adrenal cortex) PMID:9326645; IMP (occurs in Leydig cell; occurs in testis) PMID:9326645

Further genes annotated to more specific terms (10):
Cyp11b2, Cacna1h, Cyp17a1, Cyp11b1, Ywhah, Cyp11a1, Cyp21a1, Hsd11b1, Crh, Hsd3b1

GO term: glucocorticoid metabolic process
The chemical reactions and pathways involving glucocorticoids, hormonal C21 corticosteroids synthesized from cholesterol. Glucocorticoids act primarily on carbohydrate and protein metabolism, and have anti-inflammatory effects.
Identifier: GO:0008211
Synonyms: glucocorticoid metabolism; glucocorticosteroid metabolic process; glucocorticosteroid metabolism
Parent terms: is a steroid metabolic process
Child terms with annotated genes: glucocorticoid biosynthetic process (10); glucocorticoid catabolic process (2); cortisol metabolic process (8)
